Hirschsprung's disease
Mus musculus, Alliance of Genome Resources disease annotations

A megacolon that is characterized by a blockage of the large intestine due to improper muscle movement in the bowel.

Identifier: DOID:10487
Synonyms: aganglionic megacolon; colonic aganglionosis; congenital intestinal aganglionosis; congenital megacolon; Hirschsprung disease; Hirschsprungs disease
Parent terms: is a megacolon; is a Digestive System Abnormalities
Child terms with annotated genes: Goldberg-Shprintzen syndrome (1); Mowat-Wilson syndrome (1); PCWH syndrome (2); cartilage-hair hypoplasia (1); Waardenburg Syndrome Type 4 (3)
Evidence codes: IEA electronic annotation; TAS traceable author statement

Associated genes (29):
- Ntrk1 (neurotrophic tyrosine kinase, receptor, type 1): marker via orthology, IEA based on NTRK1 (Hsa)
- Nrtn (neurturin): implicated via orthology, IEA based on NRTN (Hsa)
- Hdac8 (histone deacetylase 8): marker via orthology, IEA based on HDAC8 (Hsa)
- Med24 (mediator complex subunit 24): implicated via orthology, IEA based on med24 (Dre)
- Gstm3 (glutathione S-transferase, mu 3): implicated via orthology, IEA based on GSTM1 (Hsa)
- Kit (Kit proto-oncogene receptor tyrosine kinase): marker via orthology, IEA based on KIT (Hsa)
- Edn3 (endothelin 3): implicated, TAS (Edn3<ls>) PMID:5917257; TAS (Edn3<tm1Ywa>) PMID:8001160 | implicated via orthology, IEA based on EDN3 (Hsa)
- Gstm1 (glutathione S-transferase, mu 1): implicated via orthology, IEA based on GSTM1 (Hsa)
- Ednrb (endothelin receptor type B): implicated, TAS (Ednrb<tm1Ywa>) PMID:15294878; TAS (Ednrb<tm1Ywa>) PMID:24945437; TAS (Ednrb<tm1.1Nrd>) PMID:26240367; 1 more | implicated via orthology, IEA based on EDNRB (Hsa); IEA based on Ednrb (Rno); IEA based on EDNRB (Hsa), Ednrb (Rno)
- Gdnf (glial cell line derived neurotrophic factor): implicated, TAS (Gdnf<tm1Lmgd>) PMID:8657307; TAS (Gdnf<tm1Lmgd>) PMID:11774071; TAS (Gdnf<tm1Rosl>) PMID:12668632 | implicated via orthology, IEA based on GDNF (Hsa)
- Sox10 (SRY (sex determining region Y)-box 10): implicated via orthology, IEA based on SOX10 (Hsa), sox10 (Dre)
- Wnt8b (WNT family member 8B): implicated via orthology, IEA based on WNT8B (Hsa)
- Pink1 (PTEN induced putative kinase 1): implicated via orthology, IEA based on Pink1 (Dme)
- Shh (sonic hedgehog signaling molecule): implicated via orthology, IEA based on SHH (Hsa)
- Ngfr (nerve growth factor receptor (TNFR superfamily, member 16)): marker via orthology, IEA based on NGFR (Hsa)
- Gstt1 (glutathione S-transferase, theta 1): implicated via orthology, IEA based on GSTT1 (Hsa)
- Gstm2 (glutathione S-transferase, mu 2): implicated via orthology, IEA based on GSTM1 (Hsa)
- Slc2a1 (solute carrier family 2 (facilitated glucose transporter), member 1): marker via orthology, IEA based on SLC2A1 (Hsa)
- Ache (acetylcholinesterase): marker via orthology, IEA based on ACHE (Hsa)
- Aebp2 (AE binding protein 2): implicated, TAS (Aebp2<Gt(BC0681)Wtsi>) PMID:21949878
- Cd14 (CD14 antigen): marker via orthology, IEA based on Cd14 (Rno)
- Ihh (Indian hedgehog): implicated, TAS (Ihh<tm1Amc>) PMID:10821773
- Gfra1 (glial cell line derived neurotrophic factor family receptor alpha 1): implicated, TAS PMID:17507417; TAS (Gfra1<tm1Jmi>) PMID:9728913
- Stx1a (syntaxin 1A (brain)): implicated via orthology, IEA based on STX1A (Hsa)
- Gstm6 (glutathione S-transferase, mu 6): implicated via orthology, IEA based on GSTM1 (Hsa)
- Ret (ret proto-oncogene): implicated, TAS (Ret<tm1Cos>) PMID:18414682; TAS (Ret<tm2.1Heno>) PMID:18414682; TAS (Ret<tm1Cos>) PMID:8114940; 1 more | implicated via orthology, IEA based on RET (Hsa), Ret (Dme), ret (Dre)
- Erbb2 (erb-b2 receptor tyrosine kinase 2): implicated, TAS (Erbb2<tm1Klee>) PMID:12526770
- Itgb1 (integrin beta 1 (fibronectin receptor beta)): implicated, TAS PMID:16571628
- Zeb2 (zinc finger E-box binding homeobox 2): implicated via orthology, IEA based on ZEB2 (Hsa)

Further genes annotated to more specific terms (3):
- Rmrp (RNA component of mitochondrial RNAase P)
- Mpz (myelin protein zero)
- Kifbp (kinesin family binding protein)
